Organism: Homo sapiens
Source: KEA3, PIPs library
Content: binding partners predicted by PIPs

Interacting proteins (279):
RIN3, HNRNPK, TGFBR2, NR4A2, GNA12, S100A8, PTPN1, KLK3, WASF2, HCK, RAF1, CD247, CYTH4, RPS6KA1, ZC3H13, PLEKHA4, PIK3R2, SRC, EIF4EBP1, CNTN2, BCAR1, PDGFRA, GP9, IFNGR2, CSF2RB,
ACTN1, INSL3, RNF20, CFL1, MYL9, TESK1, DUSP6, EGFR, INSR, SDF4, PECAM1, CFL2, GRAP, SIPA1L1, CIB1, NOC2L, MAP2K3, SOCS2, RFX7, DSTN, RPS6KA2, ZAP70, ANKK1, IL12RB2, PLAUR,
CAP1, NCF2, FLT1, NIPBL, BUB3, YEATS2, LCP2, CCT6A, LYPD3, NHERF1, CAMK1, STAM2, ANP32B, CD22, PRMT5, CCNH, LILRB1, DUSP3, HSPD1, CNN2, SH2D2A, CSK, ECT2, PTPN11, SH3BP5,
SYK, MYO18A, TUBA4A, BLNK, RAC2, PAK5, H1-10, IQGAP1, PTAFR, TSHR, BTN3A3, PDZD2, ITGB1BP1, SIVA1, PPP2R5A, CBL, PTK2B, GRB2, KIT, IL2RB, STAT6, FGR, PTPN12, GNA15, STAT5B,
CAMK2G, IGF1R, DUSP1, MAP4K1, CAV1, BIN1, SNX3, WIPF1, CD79A, DAB2, WAS, PRKD1, BMX, ERBB2, EEF1A1, STAT1, LRRFIP1, EPHB3, PLD2, GRAP2, HCLS1, ICAM3, UACA, IRS2, FCGR2A,
STMN2, STAT2, HSF1, GHR, SH2B3, RPS6KA3, DOCK2, MAPK3, HLA-DQA1, ARHGEF7, CRKL, NCK2, ZFP36, VAV1, CD79B, AGTR1, IL13RA1, MST1R, IFNAR2, CTLA4, SLA2, SYNRG, TEC, HLA-DRB5, ROCK1,
HSPA8, TRPM7, MCM3, RPS6KA6, OSTF1, HLA-E, CD3E, JAK2, VIL1, GRB10, DBNL, DNM1, S100A11, LAT, TYK2, JAK1, ELMO2, TNNC2, HES1, TBCB, DAPP1, IL33R, FCGR1A, PRLR, PSEN1,
CD1A, ABL2, SH3BP2, PRKCA, DOK6, CBLB, IFNAR1, GNB1, ITK, PKMYT1, FYN, SMAD2, STYXL1, CSF1R, ADRB2, HLA-C, ACTG1, IL4R, PTPN6, GMIP, PTPRC, USP10, PDGFRB, MYD88, EHD1,
CXCR4, CCR5, PSMA7, ASGR1, ITGB2, STAT3, STAT5A, KLF13, LCK, IRAK1, POLR2A, MATK, BRD2, DUSP10, IL3RA, GSN, KHDRBS1, FCGR2B, TXK, TLR4, JUN, KIRREL1, SOCS1, PPIA, RPA2,
SNCA, PLEKHA5, SOCS5, SOCS3, DOK1, HPCA, DDX3X, RACK1, SLA, IFNGR1, HLA-B, AGTPBP1, GRK2, PRICKLE3, NPR1, HLA-DMB, GJA1, BTK, IL6ST, MAL2, DNM2, MPL, FCER1G, FIG4, CTTN,
MKNK1, VAV2, NCK1, ICOSLG, BCR, CISH, ABL1, MIP, MAPK10, NCF4, IRS1, PPID, KDR, HLA-DMA, YWHAB, IL10RA, RASA1, EPOR, CDC25B, SAFB, VCP, ADAM8, MAP2K2, CCR2, IGFBP7,
CD19, STAP2, PVALB, YES1

Kinase: LYN (LYN proto-oncogene, Src family tyrosine kinase)
